NCIH2227 LUNG
Homo sapiens, Enrichr library Cancer Cell Line Encyclopedia

Set type: genes highly expressed in a cancer cell line relative to other lines
Resource: https://portals.broadinstitute.org/ccle/home

Genes (511):
DDX25, FLJ22184, NDST3, LOC100507043, FLJ39582, TAC1, POP4, GRIK3, CELF6, DCHS2, LOC100506343, GRIA2, MEIS3, CHODL, VWDE, TRIM46, AP3B2, LOC100505576, INSM1, SCN3B, VSTM2L, KLHL1, KHDRBS2, KCNA5, RND2,
ZNF324B, C2orf80, SYN1, ZNF213, SLC18A3, PIPOX, USP27X, LHX1, CDC42, GDAP1L1, MAP10, SP4, GALNT16, CCNB3, CKMT2, FBLL1, CLCN6, LINC03122, ARX, PAPLN, SLC32A1, LINGO1, PDZD4, ZNF347, CPNE4,
LOC100507486, FSD1L, NACAD, CCDC152, CRYGD, PLEKHM3, OTOGL, KIF5C, MAGEA10, APC2, CDH4, FOXE3, GNL1, SMOC1, ZNF30, MAPT, PCDH8, TCEAL7, THAP8, ZNF780A, FAM131B, CRTAC1, ATCAY, LIN28A, TVP23A,
FZD5, PLEKHG2, SP8, ABCC8, LOC100506247, TOGARAM2, SCN1A, ECEL1, LINC01551, CAMKV, PTPRN, DACT1, YBX2, PAK5, HTR3A, MED14, WIPF3, RPRML, ZFP14, DMAC2, PSMD8, ALMS1, SYP, TCP10L, SUPT5H,
ZIM2, SPMIP6, ZNF875, ZNF507, LBX1-AS1, ZNF580, FBXO27, PCARE, PTPRD, RSPH9, CCDC137, GRIK5, PAF1, ZFP28, CLSTN2, NKAIN1, FLJ38379, RBM20, DLX4, SLC7A14, PGBD5, SHISA7, LOC613126, ZDBF2, CYP46A1,
ANKS3, ST18, CCDC40, LOC100507739, ZNF302, U2AF1L4, SCG3, NHLH2, ZNF324, PIDD1, GNG3, ANKS1B, XPR1, LOC100128288, DPF1, CAMTA1, CALY, GPRASP3, ADGRB3, PGAP1, MGC2752, AMBN, KLHDC8A, TEX2, CPNE6,
DLG2, CHMP2A, PAK3, KIF1A, TBCB, PAXBP1-AS1, NAT14, PEG3, CDO1, KCND1, NR2F1, WNK3, PEG3-AS1, PRR19, LOC100128071, ERC2, MAGEE2, LOC100192378, ZNF662, SAMD4B, GAD2, TRPC7, H4C4, CSRNP3, TMEM169,
CCDC30, DNAJC24, DLX1, LINC00626, AMER3, PALM3, SLF1, STRA6, CFAP276, LOC100294362, RAB6B, GUSBP5, ZNF793, ROR2, SRRM4, IFT70A, TMEM145, RAB3C, ZNF547, TMIE, LOC400238, GAP43, CDK5R2, DRD4, AKAP14,
ZNF569, SLC35F1, EBF4, KIRREL2, FABP3, MAP2, HAPLN4, FXYD6, ST8SIA3, TMEM121B, WDR19, GRIPAP1, TNNI3, LOC157627, PIANP, HPCAL4, SLC22A17, HPCA, RGS7BP, TTC9B, DCLK2, ZNF334, KLF14, EMILIN3, CELF5,
GPRASP1, DCLK1, JPH3, DPYSL5, ZNF835, NOTCH4, CACNG2, PCDHB18P, RBFOX1, NPAS4, PCSK1, ATP1B2, SHC2, SEC61A2, DLEC1, FEV, CNKSR2, MADD, NUDT10, GPRIN1, ELAVL3, LRFN3, KCNC1, TTN, PLEKHA3,
FNDC5, CRMP1, ZNF385B, ATAT1, PHYHIP, ARHGAP20, NASP, NPHP4, HSPA1L, IQCN, MIR7-3HG, DCX, MPP3, ZNF471, CTNND2, KCNB1, ZCCHC12, LOC100507564, ZNF470, RTN1, APLP1, RGMA, MAP6, PCSK1N, CELF4,
CACNA1B, NRXN2, PCBP3, LENG1, SLC12A5, YJEFN3, TMEFF2, SLC6A1, EGFEM1P, ZNF446, C19orf12, AKAP6, RCAN2, ZNF574, FAM43B, STMN4, CEND1, HCRT, PHF21B, RAMP2, HFM1, LOC283392, SLITRK2, LHFPL4, ACTR6,
CARMIL3, GALNTL5, SLC12A1, NEFM, FAM133A, KDM4D, TMEM132E, RIT2, GLT1D1, RIC3, PRPH, DLX2, CAMK2N2, LOC148709, MYO3A, MPP2, PLCXD3, CD8A, TMEM130, CHST1, ZNF444, GPR162, TSIX, SNAP91, CATSPERG,
LOC283731, ASTN1, LOC100286925, SLC4A3, CHL1-AS2, LOC100507563, NNAT, PTPRZ1, KCNJ3, EIF3K, SLC25A14, MDH1B, RALYL, GPM6A, AAK1, ZNF606, STMN1, NRXN1, CCDC141, TAC3, GPR173, LINC00317, C2CD4C, CROCC, PABIR3,
BPIFC, BEGAIN, KCND2, ZMYM3, DRD2, SIRT3, LMO3, KIAA0319, C14orf39, INA, CELF3, LRRC4C, ECRG4, FAAP24, ZNF805, GPM6B, NXPH2, GPR26, MAGEL2, CTNNA2, SEZ6, FLJ90757, WDR17, TAL1, MAGEB1,
PRRT2, LOC100507194, SCGN, SLC18A2, CATSPERT, KIF26A, ZNF497, XCL1, TEX14, FLRT1, SVOP, ZSWIM5, SCN11A, FLJ21369, USF2, RFPL1S, LOC100303728, FXYD7, SAP130, BSN, TPPP3, ZFHX2, TKTL2, DGCR5, STMN2,
ZFHX4, RD3, PTH1R, LIN37, LINC02145, ZNF311, ZNF527, DOCK3, TMEM151B, NCAM2, STXBP5L, PPP4R3C, UNC79, CLIP3, DCHS1, ABAT, DLX3, DCDC1, PLPPR1, SYTL4, GRM2, LOC100507534, PCSK2, TRO, DUSP26,
NPTX2, LOC284576, GNAZ, KCNQ2, PPFIA2, CLC, KIF26B, ZNF776, NXPH1, SLC6A3, MAST1, NEUROD1, USP11, ZNF599, ELAVL4, POU2F2, FAM222A, LOC100379224, EPB41L4A-DT, ATP6V1G2, FAM110D, SUMO1, UNC80, ALKBH6, PNLIPRP2,
SCN2A, SPMIP5, KCNA1, ASIC3, CIC, LINC00574, TRIM36, TPTE2P6, ERC2-IT1, CNTN3, MED29, ACTL6B, LOC653739, LOC388780, TIGD3, LOC147670, CCDC39, TRPM3, JPH4, CNTN2, RUNDC3A, MAGEC2, MSX1, EID2, CNFN,
ZNF628, BCORL1, NUMBL, GARRE1, CCDC177, FOXR2, FAIM2, MEGF8, SDHAF1, RIIAD1, CTXN1, SLC35F3, AMH, GNAL, MAGEC1, LOC441204, SHE, GNAO1, RTL5, MROH8, C2orf81, DPY19L3, COX6B1, CDH10, LRRC55,
SRCIN1, CACNA2D2, SLC17A6, ZNF48, APBB1, EID2B, EXOC3-AS1, TMEM74, LOC100507265, PLD5, ZNF607
